melatonin degradation I
Homo sapiens, HumanCyc, ConsensusPathDB

Genes (12):
CYP1A2 CYP1B1 CYP2A6 CYP2C19 CYP2S1 CYP2U1 CYP4X1 POR SULT1A1 SULT1A2 UGT2B10 UGT2B11
